Organism: Homo sapiens
Source: miEAA, miRTarBase mature

microRNAs (27):
- hsa-miR-17-5p
- hsa-miR-4796-3p
- hsa-miR-145-5p
- hsa-miR-345-3p
- hsa-miR-484
- hsa-miR-548ah-5p
- hsa-miR-4635
- hsa-miR-8068
- hsa-miR-106b-5p
- hsa-miR-106a-5p
- hsa-miR-19a-3p
- hsa-miR-148a-3p
- hsa-miR-519d-3p
- hsa-miR-6820-3p
- hsa-miR-423-3p
- hsa-miR-93-5p
- hsa-miR-526b-3p
- hsa-miR-3164
- hsa-miR-3609
- hsa-miR-488-3p
- hsa-miR-373-3p
- hsa-miR-6732-3p
- hsa-miR-20a-5p
- hsa-miR-20b-5p
- hsa-miR-548as-3p
- hsa-miR-19b-3p
- hsa-miR-130b-3p

microRNA set: TMEM9B
